Pill-rolling tremor
Homo sapiens, Human Phenotype Ontology gene annotations

A type of resting tremor characterized by simultaneous rubbing movements of thumb and index fingers against each other.

Identifier: HP:0025387
Synonyms: Pill rolling
Parent terms: is a Resting tremor

Genes with this phenotype in their diseases (8):
- CDKL5 (cyclin dependent kinase like 5): Atypical Rett syndrome (ORPHA:3095, occasional)
- DNAJC6 (DnaJ heat shock protein family (Hsp40) member C6): juvenile onset Parkinson disease 19A (OMIM:615528, 2/2)
- GABBR2 (gamma-aminobutyric acid type B receptor subunit 2): Atypical Rett syndrome (ORPHA:3095, occasional)
- MECP2 (methyl-CpG binding protein 2): Atypical Rett syndrome (ORPHA:3095, occasional)
- NTNG1 (netrin G1): Atypical Rett syndrome (ORPHA:3095, occasional)
- PLA2G6 (phospholipase A2 group VI): autosomal recessive Parkinson disease 14 (OMIM:612953, 1/3)
- PRKN (parkin RBR E3 ubiquitin protein ligase): autosomal recessive juvenile Parkinson disease 2 (OMIM:600116, 3/3)
- SMC1A (structural maintenance of chromosomes 1A): Atypical Rett syndrome (ORPHA:3095, occasional)
